# LETHAL CONGENITAL CONTRACTURE SYNDROME

Organism: Homo sapiens
Source: Enrichr library ClinVar 2025
Set type: genes associated with a disease
Resource: https://www.ncbi.nlm.nih.gov/clinvar/

Genes (9):
CNTNAP1, GLE1, ADCY6, GLDN, ADGRG6, MYBPC1, ZBTB42, PIP5K1C, ERBB3
